# neuronal dense core vesicle lumen

Organism: Sus scrofa
Source: Gene Ontology annotations
Aspect: cellular component
Evidence codes: IBA biological aspect of ancestor; IEA electronic annotation

The volume enclosed by a neuronal dense core vesicle membrane.

Genes annotated directly (4):
- VPS13A (vacuolar protein sorting 13 homolog A): located in, IEA
- PENK (proenkephalin): is active in, IBA
- PDYN (prodynorphin): is active in, IBA
- GHRL (ghrelin and obestatin prepropeptide): is active in, IEA

Identifier: GO:0099013
Parent terms: is a dense core granule lumen; part of neuronal dense core vesicle
